Organism: Mus musculus
Source: Gene Ontology annotations
Aspect: cellular component
Evidence codes: IEA electronic annotation; ISO sequence orthology; ISS sequence or structural similarity

Genes annotated directly (2):
- Knl1 (kinetochore scaffold 1): part of, ISS; IEA; ISO
- Zwint (ZW10 interactor): part of, ISS; ISO

GO term: Knl1/Spc105 complex
A kinetochore subcomplex that binds to centromeric chromatin and forms part of the outer kinetochore. It is involved in kinetochore-microtubule binding, recruiting microtubule binding outer kinetochore subunits. It is essential for kinetochore binding by components of the spindle assembly checkpoint. In humans, budding and fission yeast, it consists of KNL1/ZWINT, Spc105p/Kre28p and Spc7/Sos1, members of the Panther PTHR28260 and PTHR37329 families, respectively.
Identifier: GO:0180019
Synonyms: KNL-1 complex; KNL1 complex; Spc105 complex; Spc105p/Kre28p complex
Parent terms: is a protein-containing complex; part of outer kinetochore
